GO term: vitamin B6 biosynthetic process
Species: Schizosaccharomyces pombe
Database: Gene Ontology annotations
Description: The chemical reactions and pathways resulting in the formation of any of the vitamin B6 compounds; pyridoxal, pyridoxamine and pyridoxine and the active form, pyridoxal phosphate.
Identifier: GO:0042819
Synonyms: vitamin B6 anabolism; vitamin B6 biosynthesis; vitamin B6 formation; vitamin B6 synthesis
Parent terms: is a water-soluble vitamin biosynthetic process; is a vitamin B6 metabolic process; is a pyridine-containing compound biosynthetic process
Child terms with annotated genes: pyridoxine biosynthetic process (2); pyridoxal biosynthetic process (2); pyridoxal 5'-phosphate biosynthetic process (5)
Aspect: biological process
Evidence codes: IEA electronic annotation

Genes annotated directly (2):
- sno1 (glutamine aminotransferase subunit): involved in, IEA
- snz1 (pyridoxal 5'-phosphate synthase (glutamine hydrolyzing)): involved in, IEA

Further genes annotated to more specific terms (5):
- plr1 (pyridoxal reductase Plr1)
- akr7 (pyridoxal reductase)
- SPOM_SPAC6F6.11C (pyridoxine-pyridoxal-pyridoxamine kinase)
- pdx3 (pyridoxamine 5'-phosphate oxidase)
- SPOM_SPCC18.10 (pyridoxine-pyridoxal-pyridoxamine kinase)
